stress-activated MAPK cascade
Bos taurus, Gene Ontology annotations

A MAPK cascade that starts with the activation of a stress-activated MAP kinase cascade.

Identifier: GO:0051403
Synonyms: stress-activated MAPK signaling pathway; stress-activated MAPK signalling pathway; stress-activated MAPKKK cascade; stress-activated MAPKKK signaling pathway; stress-activated MAPKKK signalling pathway
Parent terms: is a MAPK cascade; is a stress-activated protein kinase signaling cascade
Aspect: biological process
Evidence codes: IBA biological aspect of ancestor; IEA electronic annotation

Genes annotated directly (2):
- MAP3K13 (mitogen-activated protein kinase kinase kinase 13): involved in, IBA; IEA
- MAP3K20 (mitogen-activated protein kinase kinase kinase 20): involved in, IBA; IEA

Genes annotated directly: involved in, IEA (4):
- MAPK11 (mitogen-activated protein kinase 11)
- MAPK13 (mitogen-activated protein kinase 13)
- MAPK3 (mitogen-activated protein kinase 3)
- TAOK2 (TAO kinase 2)
